# amprenavir

Organism: Homo sapiens
Source: DSigDB
Evidence: text mining of abstracts

Genes named with it (11):
- ATP1B1 (ATPase Na+/K+ transporting subunit beta 1): PMID 21570409, 23419885, 23388198, 22896624, 22297528, 22345478
- ATP8A2 (ATPase phospholipid transporting 8A2): PMID 23169641, 23632014, 21880766, 22297528, 22345478, 23118480
- CDT1 (chromatin licensing and DNA replication factor 1): PMID 23821186, 23821186, 20578213, 22498895, 22550269, 23836171
- CYREN (cell cycle regulator of NHEJ): PMID 23540269, 20302944, 21310653, 20219443, 24054467, 23691102
- ELK3 (ETS transcription factor ELK3): PMID 20146604, 23566819, 23073074, 23280304, 24392287, 21352924
- EP300 (EP300 lysine acetyltransferase): PMID 22414683, 21409863, 21624005, 23721252, 19770052
- HLP (hyperkeratosis lenticularis perstans): PMID 22550269, 19931478, 21682753, 21682753, 23503447
- NFKBIL1 (NFKB inhibitor like 1): PMID 21861202, 22498895, 22498895, 23886114, 23886114, 23503447
- PR@: PMID 23590295, 22331593, 21696307, 20886870, 22687250, 22350569
- PYCARD (PYD and CARD domain containing): PMID 21811478, 22514296, 22490546, 25009489, 23410031, 21812572
- TWIST1 (twist family bHLH transcription factor 1): PMID 20856028, 24406556, 25006901, 23098181, 23098181, 20192637
